Organism: Caenorhabditis elegans
Source: ChIP-Atlas target genes
Method: ChIP-seq peaks within 1 kb of the transcription start site, averaged over public experiments; at most 1,000 genes are listed

Genes ranked by mean peak score (1000):
tasp-1, rnf-113, K01G5.10, mtm-3, epn-1, ppm-2, C36E6.2, iff-2, F54C9.14, mans-3, tag-340, nhl-2, met-1, C43E11.12, mif-4, ipla-6, C09E9.1, bet-2, cbp-1, rpl-15, K11H12.8, K11H12.1, hlh-11, tos-1, eef-1A.2,
haf-9, drap-1, puf-9, atat-2, csb-1, F53H4.4, ubql-1, pdi-3, C26H9A.3, rab-14, nipi-3, srh-2, aak-2, serp-1.1, daf-14, F56C9.10, vps-25, zfp-3, rpl-3, mog-4, K02A6.3, Y80D4G.2, F17H10.1, malt-1, ceh-38,
ntl-2.1, C09B7.2, eor-2, imp-2, enpl-1, dpsm-1, mdl-1, F13C5.2, Y57G11C.5, rab-7, mex-1, W03C9.5, cdc-48.1, C55C3.8, F58D5.5, Y54G11A.7, nhr-32, ztf-7, cnnm-2, R04E5.9, C06A1.6, ska-3, rps-12, ndk-1, cert-1,
adh-1, epg-7, rps-3A, ifet-1, unc-108, alh-8, T28B11.1, rpl-35, tatn-1, nfki-1, lgg-2, epg-9, Y62E10A.3, Y39G10AR.11, unc-16, ZK1098.12, clec-9, npp-20, hxk-3, cls-2, R107.5, zip-2, oga-1, rpl-14, acs-2,
atg-9, ZK1248.17, H41C03.3, T27A8.7, rab-18, par-2, kbp-4, M01H9.3, W09C5.12, rps-19, hsr-9, fbxb-58, K08D8.6, K08D8.1, F21C10.10, lin-23, acdh-9, F28A10.13, trf-2, F39E9.14, Y57G11C.8, R13A5.7, T26A8.4, pdtf-1, spcs-3,
K12H4.5, K12H4.3, ubxn-3, myrf-2, rme-4, sym-4, nhr-68, H12C20.7, cox-5A, T28B8.1, din-1, gmeb-1, mai-2, B0546.4, ins-39, D2005.4, D2005.3, nhr-1, cgh-1, C07H6.9, sap-140, par-5, M117.3, aagr-3, R02D5.9,
R02D5.4, rpl-18A, cyc-2.1, Y17G9B.5, K12H4.6, clc-23, F28C10.3, K07E3.4, nduf-2.2, dlc-1, pole-3, hlh-30, fbxa-75, C05C10.3, sucl-1, ipla-2, gsp-2, epc-1, Y111B2A.12, cts-1, F54F2.6, eas-1, set-4, sre-47, uggt-1,
rpa-2, tub-2, Y71G12A.5, Y59A8B.24, Y105C5A.1272, Y105C5A.1268, his-37, C50F4.6, egg-5, ZK470.2, eat-16, ubq-1, C33A11.2, gst-42, D1053.2, pqn-39, atx-2, ecps-1, F38B7.3, F38B7.17, Y54G11A.2, F25H9.7, ppcd-1, cdk-7, zyg-11,
fahd-1, ZK688.5, Y11D7A.7, C46C2.2, wdr-23, dpyd-1, Y43F8B.2, acer-1, mnk-1, asd-1, K08F11.1, jtr-1, Y77E11A.7, gfat-1, dpy-23, atf-4, T04C10.11, C53H9.4, let-70, klc-1, atg-7, F22F7.7, F26H9.5, set-21, rpl-7A,
nhr-135, K11G12.6, F02E9.5, egl-4, lin-66, mlk-1, hsp-12.3, F38E11.9, C18B12.4, hpd-1, ZC506.1, madf-9, cnk-1, C18F10.7, cebp-1, nhr-48, nlp-4, F59C6.18, panl-3, arl-5, hphd-1, glit-1, dnj-14, W06H8.6, ipla-3,
sdha-1, C06B3.7, C06B3.6, Y39E4B.6, kin-29, sms-2, arr-1, sec-61.G, F32D8.7, F32D8.13, fkh-7, egl-30, crt-1, taf-10, K03B4.2, hsp-3, spc-1, H05C05.2, gsy-1, alh-1, klp-13, F47D12.9, Y97E10AR.1, rfc-4, eef-1A.1,
otub-2, ins-13, ZK1290.5, nra-2, lin-53, ccch-1, upp-1, snr-4, scpl-3, bcat-1, F17C11.4, H18N23.2, lgg-1, C15H9.5, Y57G11C.1130, rpl-12, lin-54, sec-15, C28G1.2, dab-1, rbr-2, frm-5.2, D2021.4, C35B8.3, K02D10.8,
snrp-3, pek-1, crh-2, C48E7.1, sax-1, npr-23, tmem-24, R11G1.2, sfxn-1.5, egl-3, set-16, drr-2, nhr-49, pqn-51, K11D12.14, K11D2.4, F55H12.7, twf-2, mbk-1, snx-1, tba-1, rpl-10a, cox-5B, Y71F9AL.9, T24B8.3,
vps-32.1, icd-1, C56C10.7, rps-28, Y41D4B.4, ddo-2, F25E5.8, meic-1, F40F4.7, F17E5.2, eel-1, Y54G2A.26, fbxa-83, pfs-2, agl-1, ZK154.6, ZK154.5, fbxl-1, acs-13, ppm-1.A, trap-3, sec-61.B, D2023.1, fmo-5, mig-38,
F40F11.3, eelo-2, srh-246, trpp-9, myrf-1, mask-1, rgs-1, Y18D10A.4, snrp-40.1, F08G12.3, trap-2, ile-2, let-526, F09C8.2, mig-5, cct-1, siah-1, miz-1, wshc-2, nhx-8, lin-59, dlk-1, acl-4, F22D3.4, chd-7,
sir-2.2, daf-1, hmg-11, clec-140, T05A7.6, F53A2.9, swsn-7, rgs-6, Y51B9A.5, twk-5, ruvb-2, T22D1.18, ubc-25, K02D10.4, cct-7, T10B5.4, jun-1, C16D2.1, Y44A6C.1, K11D12.13, pah-1, pmk-2, eif-2Bgamma, F09F7.6, srh-17,
F57G12.1, akt-2, srz-32, klp-6, grk-1, F19C6.2, cpt-2, C08F8.9, F43H9.4, pde-4, rsp-8, ubc-7, B0284.3, rgef-1, nhr-58, mboa-2, gst-20, cmtr-1, mrck-1, cup-14, ndub-8, C05C10.7, F44E5.4, rpl-11.2, Y43F8C.3,
pab-2, pgph-3, pgph-2, F56H9.2, mstr-1, slrp-1, arrd-19, F35F10.1, F09C8.1, vha-12, syd-2, lbp-9, arf-1, wip-1, larp-1, gpap-1, scpr-1, asp-19, dpy-27, tra-3, maa-1, dld-1, nspg-9, C18D11.3, kin-1,
F54D5.7, srv-21, fum-1, F53C11.5, K10C3.4, lin-9, eef-1B.1, aco-2, lea-1, xbp-1, F18E3.13, F18E3.12, calu-1, dhhc-3, tdo-2, C28H8.2, gar-2, hsp-1, clec-196, acdh-7, E01G4.3, maco-1, plrg-1, B0205.9, fust-1,
fzr-1, wee-1.3, Y53C12A.6, Y53C12A.11, bag-1, osgn-1, gmps-1, cap-2, C06A6.2, nrde-2, atad-3, nhr-57, nhr-35, ZK673.2, hat-1, M03C11.3, M02F4.2, F13H8.2, wwp-1, icd-2, imp-3, hmg-1.2, apa-2, dnj-13, F54D5.9,
Y24D9A.6, K02F3.2, eef-2, clsp-1, pdi-1, C14B1.2, nhr-31, fic-1, cdo-1, T24D8.6, pqn-87, Y41D4A.6, Y41D4A.4, egl-17, imb-3, pdi-6, gpb-1, evl-14, dcn-1, lron-10, hpr-9, Y62F5A.12, hint-3, F07H5.13, Y8A9A.2,
gsa-1, C44C10.11, mdt-26, ift-43, fut-3, lsm-6, cox-6B, nduc-2, Y71H2AM.20, taf-12, mogs-1, alh-3, F13H10.8, rgs-8.2, tim-1, rpn-11, hrg-1, Y75B8A.23, K07D4.2, F44E5.17, aakg-5, T28F4.8, dap-1, syx-5, F55A11.1,
pde-6, Y95B8A.6, pdhk-2, cey-1, C35E7.4, C35E7.12, ftt-2, cdgs-1, rocf-1, pqn-71, R148.3, C42D4.13, srlf-7, ccb-1, gldi-8, tbb-1, rib-2, pcf-11, hsp-60, Y22D7AL.10, B0511.11, erp-44.1, Y37D8A.4, sgt-1, btbd-10,
unc-60, F53E2.2, sld-2, rbm-39, larp-5, atg-3, T09F3.2, lgc-26, Y47H10A.4, rsp-2, rsp-1, Y39B6A.43, F48C1.3, amt-4, sar-1, ZK484.6, nspa-9, rps-20, ekl-4, sec-61.A, rps-18, unc-115, set-26, tsr-2, gda-1,
ubc-6, aka-1, Y71A12B.12, nurf-1, ent-2, ppat-1, lin-28, F26A3.4, C04A11.5, Y23H5B.3, B0286.1, F59B1.8, gcy-28, crh-1, seip-1, pde-2, gei-4, gcy-33, cpr-9, xnd-1, madf-11, wdr-37, vhp-1, tpan-1, Y44A6D.1,
wapl-1, htz-1, R07E3.4, rme-1, mltn-8, lin-49, ZK6.8, set-20, egl-21, T09F3.7, elk-2, rab-5, nmat-2, suox-1, asic-2, eef-1G, ctf-4, C03A3.2, sor-3, gdi-1, top-2, npp-3, str-176, vdac-1, num-1,
R05G6.5, rgs-8.1, cct-8, Y55F3AR.2, tre-1, dad-1, gob-1, nhr-104, R11E3.1, atf-6, nra-3, tba-2, rund-1, C47B2.2, rps-24, mcrs-1, atp-1, F44E7.5, pkg-2, F46H5.2, ife-3, cmk-1, B0348.10, C27D8.3, C27D8.2,
nrfl-1, fmo-2, ZK1053.2, rps-15, F36A2.9, zak-1, srh-89, F25E5.1, W01C8.5, pkhm-2, unc-85, B0410.3, tmed-1, ogt-1, lex-1, czw-1, F20D12.12, C14A11.9, sem-5, mboa-3, nhr-34, Y1A5A.1, T02E1.2, C36E8.6, F20D1.3,
F38A1.8, hsp-90, F26F2.7, C47E8.4, C47E8.11, Y25C1A.8, C27C12.4, C27C12.1, vps-60, F41E6.15, unc-112, kin-19, Y44E3A.1, mdh-1, F46E10.3, cka-2, sptl-3, pqn-53, gst-27, gst-26, tag-325, F53C3.6, ntl-11, ubc-22, ubc-21,
mrps-7, Y57G11C.3, C37C3.9, C37C3.2, C37C3.18, eif-3.C, W02B3.3, madd-3, prx-1, mgrn-1, unc-23, mekk-3, col-181, rpl-9, lpd-7, T23F11.2, oatr-1, F26F12.3, usp-14, hif-1, jmjd-2, hars-1, T11G6.2, aha-1, C25A1.15,
mrpl-15, F10D7.5, prp-19, emb-1, K10D2.5, his-72, Y62H9A.7, unc-14, ivd-1, ttc-4, cdc-14, C17G10.13, C17G10.1, F10G7.10, B0272.3, azin-1, nol-10, nhr-119, cec-5, lit-1, allo-1, C24F3.2, F13H10.3, nhr-14, vem-1,
cept-1, tbc-14, unc-76, nhl-3, fbxl-2, suca-1, aagr-2, ZC443.3, ZC443.2, spe-46, rpc-1, hgo-1, cnt-1, F19B10.1, C42D4.18, acy-3, F44E7.4, Y105C5A.1, str-52, srbc-20, pld-1, nhr-256, C04G6.2, vps-39, spig-18,
mau-2, C51E3.10, endu-2, cash-1, R04B5.5, thk-1, rad-51, Y71H2AM.3, vps-51, sur-5, lin-35, mdt-19, apb-1, supr-1, dnj-28, snx-17, ets-5, F33E2.4, T13C5.6, C14F11.7, kin-20, hsp-25, rbc-2, ndua-8, Y54F10AM.15,
F48G7.4, ucr-2.1, nmat-1, dmd-6, drn-1, C47E12.13, pqn-70, R11.4, rga-1, mxl-3, aars-1, C35E7.9, saeg-2, mob-2, dgk-2, aat-3, cye-1, twk-48, vha-8, ifbp-1, cpz-2, C17H12.2, srz-62, sec-24.1, pccb-1,
slc-25A37, metl-1, kat-1, kars-1, Y56A3A.33, sco-1, ftn-2, C01F1.6, rml-4, fbxa-167, vha-1, sqv-3, aqp-9, act-4, erd-2.1, F18H3.4, ndrr-2, mrpl-55, K02E2.11, D2030.2, nkat-3, mocs-1, mans-1, T06E8.8, snf-10,
nte-1, lec-2, npp-18, cept-2, rbc-1, rpm-1, attf-2, F09G2.2, brc-1, Y71H2B.8, pir-2, unc-32, F42A10.7, rps-13, rbf-1, nfx-1, ugt-20, gfi-3, M163.8, M163.11, sqd-1, pcyt-1, cri-1, F31F7.1, nhr-47,
dnj-19, rpl-22, ify-1, fbp-1, rnf-1, pygl-1, ints-1, ZK1290.14, zip-9, F17C11.26, vig-1, gstk-1, ZK1307.1, C33A12.3, tram-1, daf-16, ZK550.6, ZC204.13, F26D10.13, acl-6, F08F3.8, nhr-79, rrf-2, nhr-142, F44E7.9,
tag-294, nhr-180, T22B7.7, mif-3, maph-1.1, F13G3.10, gpa-7, F35A5.8, nxf-1, C15H11.11, fbxa-221, rpn-3, rsl-24D1, hsp-110, ZK632.10, F44A6.5, xpo-1, uvs-1, T10B10.4, EGAP1.1, Y17G7B.18, glb-1, gbh-1, acox-1.2, acox-1.1,
Y32B12B.2, Y32B12B.1, tbc-18, spr-1, snap-1, T19H5.4, F39D8.3, ugt-24, rpn-13, let-767, C56G2.9, C49A9.6, chup-1, rpms-1, Y42H9AR.1, simr-1, peb-1, C06A5.3, acs-19, ZK632.9, spe-15, swsn-3, rps-23, jhdm-1, dpm-3,
srh-76, smg-8, piga-1, pals-31, eif-2Bepsilon, gtap-2, ZK632.4, K04B12.2, F48G7.10, Y55B1AR.2, dhhc-14, ash-2, nosr-1, pfd-1, F01G4.6, snx-13, snr-1, grl-26, T07A9.14, sdc-2, nhr-133, hil-1, unc-116, tbc-6, acs-4

Factor: sax-3 (Protein sax-3)
